# PMC4580625-pone.0138726.s006.xlsx-Immune Molecular modules-HBP1 Mod HBP1

Organism: Homo sapiens
Source: Enrichr library Rummagene transcription factors
Set type: gene sets mined from supplementary tables of open-access papers
Resource: https://rummagene.com/

Genes (95):
- RAF1 (Raf-1 proto-oncogene, serine/threonine kinase)
- TLK2 (tousled like kinase 2)
- THRAP3 (thyroid hormone receptor associated protein 3)
- EXOC8 (exocyst complex component 8)
- SHOC2 (SHOC2 leucine rich repeat scaffold protein)
- ARID4A (AT-rich interaction domain 4A)
- ARID4B (AT-rich interaction domain 4B)
- RAB33B (RAB33B, member RAS oncogene family)
- SPAG9 (sperm associated antigen 9)
- RB1CC1 (RB1 inducible coiled-coil 1)
- MAP2K4 (mitogen-activated protein kinase kinase 4)
- RSBN1L (round spermatid basic protein 1 like)
- CREBBP (CREB binding lysine acetyltransferase)
- TMEM154 (transmembrane protein 154)
- ZNF24 (zinc finger protein 24)
- PCMTD1 (protein-L-isoaspartate (D-aspartate) O-methyltransferase domain containing 1)
- WAC (WW domain containing adaptor with coiled-coil)
- KDM5B (lysine demethylase 5B)
- SLC44A2 (solute carrier family 44 member 2 (CTL2 blood group))
- SAMD8 (sterile alpha motif domain containing 8)
- MSL1 (MSL complex subunit 1)
- ELF2 (E74 like ETS transcription factor 2)
- CREB1 (cAMP responsive element binding protein 1)
- SP3 (Sp3 transcription factor)
- STAG2 (STAG2 cohesin complex component)
- CD46 (CD46 molecule)
- RRM2B (ribonucleotide reductase regulatory TP53 inducible subunit M2B)
- ZRANB1 (zinc finger RANBP2-type containing 1)
- VCPIP1 (valosin containing protein interacting protein 1)
- MIER1 (MIER1 transcriptional regulator)
- ZC3H11B (zinc finger CCCH-type containing 11B)
- ELOVL5 (ELOVL fatty acid elongase 5)
- RAD21 (RAD21 cohesin complex component)
- CASC3 (CASC3 exon junction complex subunit)
- ANKRD13A (ankyrin repeat domain 13A)
- TCP11L2 (t-complex 11 like 2)
- ERBIN (erbb2 interacting protein)
- TRAPPC8 (trafficking protein particle complex subunit 8)
- MXD1 (MAX dimerization protein 1)
- N4BP1 (NEDD4 binding protein 1)
- UBR2 (ubiquitin protein ligase E3 component n-recognin 2)
- CCNG2 (cyclin G2)
- PPP1R12A (protein phosphatase 1 regulatory subunit 12A)
- IFRD1 (interferon related developmental regulator 1)
- BOD1L1 (biorientation of chromosomes in cell division 1 like 1)
- PPM1B (protein phosphatase, Mg2+/Mn2+ dependent 1B)
- ABI1 (abl interactor 1)
- UPF2 (UPF2 regulator of nonsense mediated mRNA decay)
- CUL4B (cullin 4B)
- SNRK (SNF related kinase)
- RPS6KA5 (ribosomal protein S6 kinase A5)
- YTHDC1 (YTH N6-methyladenosine RNA binding protein C1)
- FBXO38 (F-box protein 38)
- CELF2 (CUGBP Elav-like family member 2)
- TOPORS (TOP1 binding arginine/serine rich protein, E3 ubiquitin ligase)
- HBP1 (HMG-box transcription factor 1)
- ZNF267 (zinc finger protein 267)
- AHCTF1 (AT-hook containing transcription factor 1)
- PHF20L1 (PHD finger protein 20 like 1)
- PHF12 (PHD finger protein 12)
- NUP98 (nucleoporin 98 and 96 precursor)
- NIPBL (NIPBL cohesin loading factor)
- OGA (O-GlcNAcase)
- MKLN1 (muskelin 1)
- PKN2 (protein kinase N2)
- CXCR2 (C-X-C motif chemokine receptor 2)
- SERINC1 (serine incorporator 1)
- TMCC3 (transmembrane and coiled-coil domain family 3)
- NEDD9 (neural precursor cell expressed, developmentally down-regulated 9)
- TAF7 (TATA-box binding protein associated factor 7)
- ZNF148 (zinc finger protein 148)
- NUP153 (nucleoporin 153)
- PAN3 (poly(A) specific ribonuclease subunit PAN3)
- TUT7 (terminal uridylyl transferase 7)
- WDR26 (WD repeat domain 26)
- ZDHHC17 (zDHHC palmitoyltransferase 17)
- ZC3H11A (zinc finger CCCH-type containing 11A)
- RAB5A (RAB5A, member RAS oncogene family)
- RIPOR2 (RHO family interacting cell polarization regulator 2)
- UIMC1 (ubiquitin interaction motif containing 1)
- IRAG2 (inositol 1,4,5-triphosphate receptor associated 2)
- SLU7 (spliceosome associated SLU7)
- BRAP (BRCA1 associated protein)
- WDR20 (WD repeat domain 20)
- TMCC1 (transmembrane and coiled-coil domain family 1)
- CREBRF (CREB3 regulatory factor)
- CTBS (chitobiase)
- RLF (RLF zinc finger)
- WIPF2 (WAS/WASL interacting protein family member 2)
- DHX40 (DEAH-box helicase 40)
- OSBPL2 (oxysterol binding protein like 2)
- CEP63 (centrosomal protein 63)
- TGFBR2 (transforming growth factor beta receptor 2)
- WIPF1 (WAS/WASL interacting protein family member 1)
- SRPK2 (SRSF protein kinase 2)

Study: PMC4580625
